SNORD116-24 (Homo sapiens): relations recorded in curated interaction databases

SNORD116-24 interacts with ILF3 (BioGRID) [PMID 22751105].